# TEAD1

Organism: Homo sapiens
Source: miEAA, TransmiR Transcription factors precursor

microRNAs (136):
hsa-let-7a-2, hsa-mir-100, hsa-mir-10393, hsa-mir-10396a, hsa-mir-10526, hsa-mir-10527, hsa-mir-106b, hsa-mir-1178, hsa-mir-12121, hsa-mir-12125, hsa-mir-12136, hsa-mir-1226, hsa-mir-1243, hsa-mir-125b-1, hsa-mir-1288, hsa-mir-130a, hsa-mir-137, hsa-mir-216a, hsa-mir-22, hsa-mir-25, hsa-mir-2682, hsa-mir-26a-2, hsa-mir-296, hsa-mir-298, hsa-mir-301a,
hsa-mir-30a, hsa-mir-30c-1, hsa-mir-30e, hsa-mir-3120, hsa-mir-3128, hsa-mir-3134, hsa-mir-3156-2, hsa-mir-3156-3, hsa-mir-3161, hsa-mir-3167, hsa-mir-3170, hsa-mir-3198-1, hsa-mir-3198-2, hsa-mir-335, hsa-mir-342, hsa-mir-3529, hsa-mir-3614, hsa-mir-3648-2, hsa-mir-365a, hsa-mir-3680-1, hsa-mir-3680-2, hsa-mir-3922, hsa-mir-3926-1, hsa-mir-3926-2, hsa-mir-3936,
hsa-mir-3938, hsa-mir-3973, hsa-mir-4258, hsa-mir-4260, hsa-mir-4263, hsa-mir-4296, hsa-mir-4432, hsa-mir-4435-1, hsa-mir-4435-2, hsa-mir-4470, hsa-mir-4472-2, hsa-mir-4479, hsa-mir-4485, hsa-mir-4495, hsa-mir-454, hsa-mir-4634, hsa-mir-4648, hsa-mir-466, hsa-mir-4676, hsa-mir-4728, hsa-mir-4744, hsa-mir-4751, hsa-mir-4761, hsa-mir-4793, hsa-mir-5003,
hsa-mir-5009, hsa-mir-5092, hsa-mir-5094, hsa-mir-548aq, hsa-mir-548e, hsa-mir-548u, hsa-mir-548z, hsa-mir-551a, hsa-mir-554, hsa-mir-568, hsa-mir-5702, hsa-mir-584, hsa-mir-589, hsa-mir-603, hsa-mir-6090, hsa-mir-615, hsa-mir-619, hsa-mir-620, hsa-mir-626, hsa-mir-642b, hsa-mir-649, hsa-mir-6499, hsa-mir-6508, hsa-mir-6510, hsa-mir-6512,
hsa-mir-6736, hsa-mir-6737, hsa-mir-6745, hsa-mir-6746, hsa-mir-675, hsa-mir-6756, hsa-mir-6757, hsa-mir-676, hsa-mir-6772, hsa-mir-6773, hsa-mir-6775, hsa-mir-6779, hsa-mir-6799, hsa-mir-6810, hsa-mir-6827, hsa-mir-6835, hsa-mir-6853, hsa-mir-6870, hsa-mir-6872, hsa-mir-6875, hsa-mir-6883, hsa-mir-6886, hsa-mir-6889, hsa-mir-6891, hsa-mir-7107,
hsa-mir-7850, hsa-mir-7855, hsa-mir-7976, hsa-mir-8078, hsa-mir-8082, hsa-mir-8087, hsa-mir-924, hsa-mir-93, hsa-mir-934, hsa-mir-942, hsa-mir-9898
